Organism: Homo sapiens
Source: Enrichr library Rare Diseases GeneRIF ARCHS4 Predictions
Set type: genes associated with a disease
Resource: https://www.ncbi.nlm.nih.gov/gene/about-generif

Genes (200):
AC013461.1, ACO2, ACTA1, ACTN2, ACTN3, ADPRHL1, ADSS1, AGL, ALPK3, AMPD1, ANKRD2, ANKRD23, APOBEC2, ART1, ASB10, ASB2, ATP2A1, ATP2A2, BIN1, BTBD1, C10orf71, CA3, CACNA1S, CACNB1, CACNG1,
CALML6, CAND2, CARM1, CASQ1, CAVIN4, CH17-472G23.4, CKM, CKMT2, CLIC5, CLUH, CMYA5, COQ8A, CORO6, COX6A2, CSRP3, DCAF6, DES, DHRS7C, DUSP13B, DUSP29, DVL1, EEF1A2, EHBP1L1, ENO3, ESRRA,
FBP2, FBXO40, FHL1, FHL3, FITM1, FOXO4, FXYD1, FYCO1, GPD1L, GYS1, HHATL, HJV, HRC, HSPB2-C11orf52, HSPB6, HSPB7, HSPB8, INPPL1, JPH1, JPH2, KCNJ12, KIF13A, KIF1C, KLHL31, KLHL38,
KLHL40, KLHL41, LDB3, LDHD, LMOD2, LRRC14B, LRRC20, LRRC39, MAP4, MAST2, MB, MEF2D, MFN2, MPRIP, MYADML2, MYBPC1, MYBPC2, MYF6, MYH1, MYH2, MYH7, MYL1, MYL11, MYL3, MYLK2,
MYO18A, MYO18B, MYOM1, MYOM2, MYOM3, MYOT, MYOZ1, MYPN, NEB, NEURL4, NFE2L1, NOP9, NRAP, NT5C1A, OBSCN, OGDH, OPTN, PACSIN3, PDE4DIP, PDLIM3, PEBP4, PERM1, PFKFB1, PGAM2, PGM1,
PHKA1, PLEKHM2, PLPP7, PPDPFL, PPP1R3A, PPP1R3C, PPP3R1, PRKACA, PRKAG3, PROB1, PTP4A3, PYGM, RBM24, RP11-766F14.2, RPL3L, RPL7P3, RTN2, RYR1, S100A1, SBF1, SCN4A, SEMA6C, SGCA, SGCG, SH3BGR,
SHISA4, SLC25A4, SLC41A1, SLN, SMCO1, SMPX, SMTNL1, SMTNL2, SMYD1, SNTA1, SPEG, SRL, SRRM2, STAC3, STYXL2, SVIL, SYNM, SYNPO, SYNPO2L, SYPL2, TAOK2, TCAP, TCEA3, TMEM38A, TMEM52,
TMOD4, TNNC1, TNNC2, TNNI1, TNNI2, TNNT1, TNNT3, TOM1L2, TPM2, TRDN, TRIM54, TTN, TXLNB, UCP3, UNC45B, UPF1, USP13, VGLL2, WDTC1, WNK1, XIRP1, XIRP2, YBX3, ZBTB47, ZNF865

Set: Congenital myotonic dystrophy
